# SOX3 (SRY-box transcription factor 3)

Organism: Homo sapiens
Source: ChEA3 tissue library, skin
Content: genes co-expressed with the factor in samples of this tissue

Co-expressed genes (300):
TMEM151B, SEMA5B, CRB2, IGDCC3, NCAN, POU3F4, CTNND2, DPYSL5, IGFBPL1, POU3F2, SOX1, EN2, PRTG, KLHDC8A, RP11-216N14.5, GBX2, LRRC4B, CPNE4, APC2, SPSB4, CNTFR, NXPH1, NES, TOX3, BTBD17,
LRRC55, TTYH1, RFX4, CELF3, KCNQ2, EFCC1, PCDH19, PTPRZ1, SMOC1, CCDC177, PEG10, CNPY1, ILDR2, HNRNPUP1, SCRT1, SOX11, TMEM121B, BRSK2, WSCD1, PLCH1, CRMP1, CACNG7, COL2A1, LRRTM3, POU3F3,
TUBA1A, TRAPPC13P1, NKAIN4, GSX1, NEUROG2, ST8SIA2, MARCKSL1, DTX4, FGFBP3, SHD, PTPRD, CACNG4, DPYSL4, PCDH8, FIGNL2, RHBDL3, ST6GALNAC5, KCNC1, SEPTIN3, DCC, RGMA, RP1-161N10.1, EPCIP, KCNH8, MSI1,
TAAR3P, TUBB2B, BASP1P1, EFNA2, TMEM200C, MACROH2A2, PAX5, MEX3A, PREX1, CTXN1, ZNF423, LY6H, SALL2, CRABP1, RP11-364B14.3, PCDH15, FXYD6, CKB, NXPH2, MMD2, LRIG1, GAP43, SOX21, CTC-398G3.6, GXYLT1P3,
NLGN3, GREB1, TRIM24, ADGRL2, CBX2, APLP1, DBX1, STMN3, PTPRN2, PPM1E, GREB1L, TTBK1, MTTP, B4GALNT4, LGI2, TMSB15A, GALP, ZSCAN1, DCAF12L2, TSPAN11, RPRML, TAGLN3, PRR36, PHF21B, CRISPLD1,
RCOR2, KLHL14, LPL, PATZ1, BSN, NKAIN1, SORBS2, IGF2BP1, ZBTB12, MDK, PLPPR3, MAGEL2, ILF3, PTN, OR5AK4P, CENPV, CAMKV, NASP, MAGI1, TENM3, KIF1B, MLC1, MGAT3, CNIH2, SLC8A3,
HMGN2P6, FZD3, PDZD4, PNMA2, NEFM, SNAI1P1, TSPAN18, NELL2, MAPK10, PROM1, MYH10, NEUROG3, LMNB1, FAM171A2, ANKRD63, LRRN1, PODXL2, FAM131B, SMO, GRM3, SNX18P13, OR5AK2, ZIC1, TEAD2, RP11-96L14.8,
BCL9, FREM1, CALB1, RP11-434H6.2, CYP26A1, NEFL, TCF3, KIF5C, HIC2, TMEM132B, HMGN2P3, PBX2, GPC2, GNG4, ZNF48, SIPA1L2, LYPD1, BHLHE23, NRGN, NECAB2, ARVCF, CHD7, HRH3, CCNJ, KLHL25,
SOX2, MED15P8, SLC35F1, TIMELESS, ABTB2, DOT1L, LLGL1, FABP7, CACNG5, CELSR3, SOX8, RP11-341A11.3, UBE2SP1, CDO1, SMARCA4, ASCL1, HMGN2P15, GDF1, MSI2, SALL1, VANGL2, CADM4, NR5A1, FAT3, PDE9A,
LRRC3B, ISYNA1, SMARCD1, SDK2, MTCL3, DCHS1, EFNB3, PRDM12, TMEM178A, ADCYAP1R1, PSPC1, SFPQ, AC007326.9, OLFM3, ASB12, FAM201B, SNRPGP2, SHC3, ABAT, ZDHHC22, RP11-1221G12.2, NXF4, RGS8, STOX2, GPC4,
CPXM1, KISS1R, OLIG1, CSPG5, GAL3ST3, CHRNB2, CNN2P2, ZMAT4, HDAC2, TMEFF1, IL17RD, CACHD1, EHMT2, EWSR1, ELFN1, TRIM53CP, CADM2, EZH2, NINL, SPRY2, RP11-344E13.1, KIRREL2, SMARCB1, HS6ST1, AKAP1,
TMEM178B, CPLX2, LRRC4, FYN, ADD2, SSBP3, EPB41, CASKIN1, KLHL23, ZNF532, MYCN, EN1, PGD, PLCG1, NONO, B3GAT1, FOXD4L4, PSD, RBPMS2, LAMA1, FOXP4, NUP210, WFIKKN1, DKKL1, CENPVL1
